Organism: Homo sapiens
Source: Harmonizome dataset HMDB Metabolites of Enzymes
Set type: metabolite
Association: protein-metabolite associations by manual literature curation
Measurement: association by literature curation

Genes (34):
- APOA4 (apolipoprotein A4)
- PLB1 (phospholipase B1)
- CPT1B (carnitine palmitoyltransferase 1B)
- MOGAT3 (monoacylglycerol O-acyltransferase 3)
- LIPF (lipase F, gastric type)
- DGAT2 (diacylglycerol O-acyltransferase 2)
- SLC27A1 (solute carrier family 27 member 1)
- LIPE (lipase E, hormone sensitive type)
- PNPLA4 (patatin like domain 4, phospholipase and triacylglycerol lipase)
- DGAT1 (diacylglycerol O-acyltransferase 1)
- MGLL (monoglyceride lipase)
- LIPG (lipase G, endothelial type)
- LIPA (lipase A, lysosomal acid type)
- PNPLA3 (patatin like domain 3, 1-acylglycerol-3-phosphate O-acyltransferase)
- MTTP (microsomal triglyceride transfer protein)
- PNLIP (pancreatic lipase)
- CEL (carboxyl ester lipase)
- APOB (apolipoprotein B)
- PNLIPRP1 (pancreatic lipase related protein 1)
- CES1 (carboxylesterase 1)
- APOA5 (apolipoprotein A5)
- CPT1A (carnitine palmitoyltransferase 1A)
- LPL (lipoprotein lipase)
- CETP (cholesteryl ester transfer protein)
- APOA1 (apolipoprotein A1)
- MOGAT2 (monoacylglycerol O-acyltransferase 2)
- CD36 (CD36 molecule (CD36 blood group))
- APOE (apolipoprotein E)
- LIPC (lipase C, hepatic type)
- P4HB (prolyl 4-hydroxylase subunit beta)
- PNLIPRP2 (pancreatic lipase related protein 2 (gene/pseudogene))
- APOC3 (apolipoprotein C3)
- CPT2 (carnitine palmitoyltransferase 2)
- MOGAT1 (monoacylglycerol O-acyltransferase 1)

Gene set: TG(18:1(11Z)/15:0/20:2n6)
Link: http://www.hmdb.ca/metabolites/HMDB49101
